Organism: Arabidopsis thaliana
Source: AGRIS AtRegNet

Confirmed direct targets, activated, PMID 25265867 (1):
VND7

Transcription factor: GATA5 (AT5G66320)
